Organism: Homo sapiens
Source: miEAA, NPInter precursor

microRNAs (1):
- hsa-mir-320a

microRNA set: ANKHD1
